Gene set: Cholesterol, HDL
Species: Homo sapiens
Database: Harmonizome dataset CTD Gene-Chemical Interactions
Link: http://ctdbase.org/detail.go?type=chem&acc=D008076
Set type: chemical
Association: gene-chemical associations by manual literature curation
Measurement: association by literature curation

Genes (24):
CERT1 APOA1 ACHE HCAR2 LIPC APOC3 NOS3 PON1 MAPK3 NR1H4 LPL MAPK1 SCARB1 ABCA1 APOE AKT1 APOA4 PON2 PLTP TNF TRIB3 RELA CETP ABCG1
